GO term: response to nitrosative stress
Species: Bos taurus
Database: Gene Ontology annotations
Description: Any process that results in a change in state or activity of a cell or an organism (in terms of movement, secretion, enzyme production, gene expression, etc.) as a result of a nitrosative stress stimulus. Nitrosative stress is a state often resulting from exposure to high levels of nitric oxide (NO) or the highly reactive oxidant peroxynitrite, which is produced following interaction of NO with superoxide anions.
Identifier: GO:0051409
Parent terms: is a response to stress
Child terms with annotated genes: cellular response to nitrosative stress (1)
Aspect: biological process
Evidence codes: IEA electronic annotation

Genes annotated directly (1):
- DUSP6 (dual specificity phosphatase 6): involved in, IEA

Further genes annotated to more specific terms (1):
- STOX1 (storkhead box 1)
